Organism: Drosophila melanogaster
Source: TransmiR v3, ChIP-seq

Level 1: binding at a predicted promoter (6):
dme-mir-284, dme-mir-4972, dme-bantam, dme-mir-276a, dme-mir-4978, dme-mir-2b-1

Transcription factor: z (zeste)
